Organism: Homo sapiens
Source: Harmonizome dataset GO Cellular Component Annotations 2025
Set type: cellular component
Association: gene-cellular component associations from curated gene annotations
Measurement: association by literature curation

Genes (165):
ABI3, ADAM22, ADCY8, ADD1, ADD2, ADD3, ADGRA1, ADGRB1, AKAP5, ARHGAP32, ARHGAP44, ARHGEF9, ASIC1, ATP2B4, CABP1, CACNA1C, CACNG2, CACNG3, CACNG4, CACNG5, CACNG7, CACNG8, CAMK1, CAMK2A, CAMK2B,
CAMK2D, CAMK2G, CDK5, CDK5R1, CHRNA3, CNIH2, CORIN, CPEB4, CRIPT, CTNND2, DAGLA, DISC1, DLG1, DLG5, DNAJC6, DNM2, DNM3, DTNB, DTNBP1, FABP5, FAM81A, FMR1, FYN, GAP43, GPER1,
GPHN, GPRIN1, GRIA1, GRIA2, GRIA3, GRIA4, GRID1, GRID2, GRIK1, GRIK3, GRIK4, GRIK5, GRIN2A, GRIN2B, GRIN2C, GRIN2D, GRIN3A, GRIN3B, GRM1, GRM5, GSG1L, HIP1R, HOMER1, HOMER2, HOMER3,
INPP4A, INSYN1, INSYN2A, IQSEC3, KALRN, LLGL1, LRFN1, LRFN2, LRFN4, LRFN5, LRRC4, LRRC4B, LRRC4C, LRRC7, LZTS3, MAGI2, MAPK8IP2, MPP2, MPP3, MTMR2, NANOS1, NETO1, NETO2, NEURL1, NLGN1,
NLGN4X, NSMF, NTRK2, P2RY1, PDLIM5, PICK1, PLPPR4, PPP1R9A, PPP1R9B, PRNP, PRR7, PTK2B, PTPRS, RGS14, RHEB, RNF112, RPL12, RPL14, RPL30, RPL38, RPL7, RPL8, RPLP0, RPS13, RPS14,
RPS18, RPS19, RPS25, RPS27, RPS3, RTN1, RTN2, RTN3, RTN4, SAMD14, SCRIB, SEMA4C, SH2D5, SHANK1, SHANK2, SHANK3, SHISA6, SHISA7, SHISA8, SHISA9, SIGMAR1, SIPA1L1, SLC8A1, SLC8A2, SLC8A3,
SLITRK1, SLITRK3, SORCS3, SPOCK1, SRCIN1, SRGAP2, STRN, SYNDIG1, SYT12, TMEM108, TSC2, USP50, USP6, USP8, ZDHHC2

Gene list: postsynaptic density
The postsynaptic density is a region that lies adjacent to the cytoplasmic face of the postsynaptic membrane at excitatory synapse. It forms a disc that consists of a range of proteins with different functions, some of which contact the cytoplasmic domains of ion channels in the postsynaptic membrane. The proteins making up the disc include receptors, and structural proteins linked to the actin cytoskeleton. They also include signalling machinery, such as protein kinases and phosphatases. The postsynaptic density may be part of a neuron or a muscle cell or a glial cell. (Gene Ontology, GO_0014069)
Link: http://amigo.geneontology.org/amigo/term/GO:0014069
